# NEUROD6 (neuronal differentiation 6)

Organism: Homo sapiens
Source: ChEA3, GTEx co-expression library
Content: the 300 genes whose expression follows the factor's most closely across GTEx samples

Co-expressed genes (300):
TAFA1, SLC17A7, CACNG8, NPTXR, EPHA5, ENC1, LINGO1, CAMK2A, CREG2, SCN3B, NELL2, LMO4, OLFM1, FEZF2, MPPED1, YWHAH, CHN1, FAM81A, CCK, DGKZ, GABBR2, VXN, DLGAP1, NOS1AP, KCNN1,
SULT4A1, TAFA2, SYT1, GRIN2A, SYN1, KCNV1, LRFN2, RAB6B, NSMF, AK5, KCNC2, SYP, ERC2, C11orf87, PHF24, RAB3A, ADGRA1, CABP1, PGM2L1, CLEC2L, COL26A1, STX1A, ELAVL4, GNG3, CACNG3,
HRK, SMIM43, TBR1, SEPTIN3, PRKAR1B, SYN2, MAP1A, CDK5R1, C1orf216, CALM3, NELL1, AGBL4, KCTD16, PGBD5, CNIH2, LINC02192, PLPPR5, GABRA3, RTN3, MAP2K4, APC, FAM163B, PACSIN1, KCNAB2, SVOP,
SHANK1, SLC4A10, KIF3C, IDS, NRG3, BRSK1, SLITRK1, GRIA3, PRKCG, NAPB, RGS4, PFN2, ENTREP2, NCALD, LINC02389, PNMA8B, DPF1, SNCB, KIAA1549L, SOHLH1, NCS1, KCNH3, HS3ST4, SNPH, CAMK2N1,
NRIP3, VSNL1, PRKCE, JPH3, FXYD7, HTR1A, ZDHHC22, GRM7, HECW1, SYT13, DLGAP1-AS4, FRMPD4, SMIM10L2B, LRFN5, PTER, NSF, SYT3, SERPINI1, DLG2, CHRNB2, SV2B, NAP1L2, ATRNL1, BMERB1, C1QL3,
GAP43, HCN1, RUNDC3A, HSD11B1L, NPM2, R3HDM1, ELFN2, KCNK4, FBXO41, AAK1, MLLT11, DAGLA, ADGRB2, CDK14, PTPRD-DT, WSB2, SLC25A22, GLRB, OLFM3, ST6GALNAC5, CBLN2, RIMKLA, APBA2, CNIH3, LINC01234,
ATCAY, FAM120A2P, SCAMP5, C2orf80, FSD1, LY6H, SEZ6L, NANOS3, NRN1, GDAP1L1, LIMK1, YWHAG, KIF5A, WDR7, SYNJ1, NALF1, PCDH8, ATXN7L3, BEX5, LINC01476, BHLHA9, GRIN2B, SEMA6B, RNF208, SLC6A17,
DEAF1, LINC01007, DPP10, TMEM132D, ZNF365, TAGLN3, CDK5, CEND1, RAPGEF4, DOK6, STOML1, RPH3A, MAP3K10, CPNE6, ASIC2, DNM1, LINC02217, NRSN2, DLGAP2, NETO1, GRIA2, GABRA1, PCDH19, VAMP2, FAM131A,
TTC9B, CHRM1, SLITRK5, MCHR2, OR14I1, EIF4E1B, NLK, MAPK10, ATP1A3, LYNX1, VSTM2L, WASF1, CHCHD6, TUBB2A, GRIA1, NECAB1, AGAP3, PPP3R1, CDK5R2, OPCML, MAP2, B3GAT1, CACNG7, CSMD1, PDXP,
AMPH, RIMS3, ICAM5, STUM, STMN3, BRINP1, ATP6V1H, PLPPR4, CCDC184, CNTNAP2, MAS1, MIR124-2HG, PDZD4, SEPTIN5, KCNIP4, ADCY1, BBLN, FGF13, BRINP2, KCNS1, FOXG1, KIF1A, PNMA3, GABRG2, GPRIN1,
ATP6V1C1, TMEM59L, CALHM1, AJAP1, FBLL1, RNF157, DLG4, UNC5A, LINC01361, CNRIP1, HPCAL4, SNTG1, ATL1, PPFIA2, PPP4R4, FDX2, SNAP91, MYO5A, MOAP1, PNMA6A, RTP1, VSTM2A-OT1, MCHR1, PTPRT, NYAP1,
SV2A, DOC2A, LINC00507, NRCAM, PRRT1, RTN1, CTNNA2, ARHGDIG, HAPLN4, ATP6V0E2, RGS7, CASKIN1, CELF4, CDH9, NRGN, HTR2A, LRRTM4, CALM1, MAPK8IP2, MGAT5B, LANCL2, SMIM10L2A, FAIM2, MMP17, GPR26
